# increased ferric-chelate reductase activity

Organism: Schizosaccharomyces pombe
Source: PomBase single-locus phenotype annotations

A molecular function phenotype in which the observed rate of ferric-chelate reductase activity is increased.

Genes whose perturbation gives this phenotype (1):
- fxn1 (frataxin): fxn1+ (wild_type, Overexpression, Enzyme assay data) PMID:24997422

Identifier: FYPO:0005176
Parent terms: is a increased catalytic activity; is a abnormal ferric-chelate reductase activity
